increased protein level during cellular response to salt stress
Schizosaccharomyces pombe, PomBase single-locus phenotype annotations

A cell phenotype observed in the vegetative growth phase of the life cycle in which the amount of protein measured in a cell during a cellular response to salt stress is higher than normal. Total protein or a specific protein may be affected.

Identifier: FYPO:0003966
Synonyms: increased protein level during cellular response to salt stress during vegetative growth
Parent terms: is a increased protein level during vegetative growth

Genes whose perturbation gives this phenotype (1):
- pap1 (DNA-binding transcription factor, oxidative stress-responsive Pap1/Caf3): pap1+ (wild_type, Overexpression, reporter gene assay) PMID:16258240
